Organism: Mus musculus
Source: miEAA, miRTarBase mature

microRNAs (9):
- mmu-miR-223-3p
- mmu-miR-297a-5p
- mmu-miR-297b-5p
- mmu-miR-297c-5p
- mmu-miR-30e-5p
- mmu-miR-466d-5p
- mmu-miR-466i-5p
- mmu-miR-466k
- mmu-miR-466l-5p

microRNA set: Pcdh17
